Organism: Danio rerio
Source: FishEnrichr library GO Molecular Function 2018
Set type: genes annotated to a Gene Ontology molecular function

Genes (15):
- dlg1a (discs large MAGUK scaffold protein 1a)
- dlg4b (discs large MAGUK scaffold protein 4b)
- shank3a (SH3 and multiple ankyrin repeat domains 3a)
- LOC100330028 (homer protein homolog 3)
- dlg3 (discs large MAGUK scaffold protein 3)
- dlg2 (discs large MAGUK scaffold protein 2)
- shank3b (SH3 and multiple ankyrin repeat domains 3b)
- gnas (GNAS complex locus)
- homer1b (homer scaffold protein 1b)
- shank2b (SH3 and multiple ankyrin repeat domains 2b)
- dlg1b (discs large MAGUK scaffold protein 1b)
- shank1 (SH3 and multiple ankyrin repeat domains 1)
- scrib (scribble planar cell polarity protein)
- erbin (erbb2 interacting protein)
- si:ch1073-450f2

Set: glutamate receptor binding (GO:0035254)
